speech-language disorder-1
Drosophila melanogaster, Alliance of Genome Resources disease annotations

A speech disorder characterized by severe orofacial dyspraxia resulting in largely incomprehensible speech that has material basis in heterozygous mutation in FOXP2 on 7q31.1.

Identifier: DOID:0111275
Synonyms: childhood apraxia of speech; developmental apraxia of speech; FOXP2-RELATED CONDITION; SPCH1; speech and language disorder with orofacial dyspraxia; speech-language disorder type 1
Parent terms: is a autosomal dominant disease; is a apraxia; is a Language Development Disorders; is a speech disorder
Evidence codes: IEA electronic annotation

Associated genes (1):
- FoxP (Forkhead box P): implicated via orthology, IEA based on FOXP2 (Hsa)
